Transcription factor: ZBTB41 (zinc finger and BTB domain containing 41)
Species: Homo sapiens
Database: ChEA3 tissue library, hematopoietic
Content: genes co-expressed with the factor in samples of this tissue

Co-expressed genes (300):
RPL21P109, SERBP1P3, BMS1P19, GMFBP1, RBPJL, RP11-795F19.5, DHX16, GBA1, UNC5D, SLCO1B3, SDHCP3, RP11-803B1.2, RP5-891H21.5, MTCO3P42, PROCA1, LRRC4C, RPL10P15, RP11-702H23.2, MAGEH1, RP1-164L12.1, ABCF2P2, RPL7P18, KTN1, NTN1, IKZF2,
TPBG, ERBIN, SNX32, CYP7A1, GCNT1P3, ZBTB35, CYLD, KIF2A, FUCA2, CEP170B, AP000925.2, PCNPP2, AC083760.1, EMCN, SLC10A6, TBKBP1, CYP1A1, RP11-101P17.15, BLOC1S2P1, RP11-117N2.2, RP11-316J7.4, RPSAP21, KRT8P40, CDC50B, RP11-44F14.4,
RP11-1223D19.5, AK4P1, TERF1, CASP9, ESRRAP2, EIF3KP1, RP11-216M21.1, RP3-477O4.5, IPO5, RP11-60E8.4, ARNT, RP11-32B5.2, SPDYE14, TMEM144, ROPN1B, OFD1P4Y, TWIST1, RP11-305M3.2, SLC8A3, TVP23CP2, ZNF790, RP11-407P15.1, RP11-157D18.2, GRIK1, AC127391.3,
TIGD7, SPATA8, LSM14A, HSPA8P1, BCL2L13, KANSL1, LAMB4, MIX23P5, CAMSAP2, SLC37A3, MARK2P17, RP11-457D20.2, MTCO3P39, HMCN1, RP11-100G15.12, AP000351.3, RP11-219A15.1, DIRC3, RP3-509I19.6, RP11-345F18.1, KASH5, DMXL1, PTPN2P2, RP11-15B24.3, TM6SF1,
RP11-30B1.1, VDAC2P2, TMEFF2, BDP1, RP11-173M1.5, STEAP1, RP11-1217F2.21, ADGRE1, PRCP, BPIFB2, INPP5F, TSPAN1, PRM3, IRF2BP2, CDK5P1, CCL27, GHRL, PGM5, GARRE1, PPM1H, DDAH1, SEMA4G, ITPRIPL2, ABCA5, RP11-3M1.3,
AC006116.20, STEAP2, CTC-575C13.4, CYCSP19, RP4-669P10.19, RPL7P16, AP1G1, C5orf22, SERPINF1, CPNE4, MRPL14, AMOTL1, TAS2R38, WFDC2, MPZ, QRSL1P3, RP11-423F24.3, RPL35AP26, TUT7, AR, PSG9, RP11-694I15.7, SLC2A12, SDHA, CYCSP20,
EPHA6, ZBTB14, RP11-22B10.3, WWC2, TMEM52, SMARCA1, TCEAL3, GABRB2, AIG1P1, RP11-477L16.2, GFPT1, UBQLN4P1, EXOG, FAM86HP, EFCAB7, LRPPRC, RAB39B, KIF21A, SESN1, CYP4V2, CHCHD2P2, RAI2, RGP1, CDKN2B, RP11-235E17.5,
NEK7, OR8L1P, SLC9A2, NUP153, RCVRN, CNTN3, RPL23AP35, RP3-425P12.4, ZNF623, NACC2, XRN1, KRT18P52, JOSD1, PCDHGB3, KCNIP1, UNC45A, CCND1, CTD-2010I16.1, FIGN, UGT1A12P, RP11-124L9.1, TSPAN8, AC018512.1, SLC45A2, SPHAR,
TM4SF1, RP11-1081M5.3, MED13L, CTD-2278B20.1, RP11-123C21.3, AC114814.2, EGR1, AC245100.1, RP11-1J11.1, LIFR, AP001331.1, ATP2C1, FSIP2, MBNL2, PKD2, FAXDC2, AMELX, SLC25A46, SKIDA1, TUBE1, SAT1, RP11-211N8.3, DIP2A, OR14K1, RRAS,
TTC13, UHMK1, MTRNR2L12, CTD-2179L22.1, PRELID3BP8, NACAD, RP11-64K7.1, ADCYAP1, GLYATL1, RP11-689E3.2, LRIG3, TCEANC2, SPINK7, OGT, RP11-311B14.1, RP11-198M15.1, STX19, AC008522.1, LAPTM4A, KLK4, RP11-45M22.4, HSPE1P19, DPP4, PRKXP1, ANKRD26,
PLA2G2A, LRRTM2, ABHD14A-ACY1, EHF, RP11-452D2.2, MARK2P15, RP11-386M24.5, FRG2C, NCOA7, PCDHB12, NKAPP1, CDR1, ZEB2P1, LRRC37B, S1PR1, FAT1, TGFB2, PRKDC, ZMAT4, RPL7AP12, DOCK4, GPR174, RHEBP2, KLK3, MYSM1,
CWH43, ST6GALNAC5, KCTD13, ANO4, MLLT11, KRT18P37, FOXA1, DPT, CES5AP1, DDR2, PATE3, ZBED8, CHMP1B, PTPRM, WDR43, RP11-182I10.2, COL10A1, RP11-443P15.2, NECTIN3, PCDHA13, ITGB1, AP000641.1, PPP6C, RFPL3S, MTND3P13
